# translational frameshifting

Organism: Aspergillus nidulans FGSC A4
Source: Gene Ontology annotations
Aspect: biological process
Evidence codes: IBA biological aspect of ancestor; IEA electronic annotation

A mechanism whereby different proteins may result from a single mRNA molecule, due to a change in the parsing of three nucleotides per codon relative to an initiating AUG codon.

Genes annotated directly (4):
- ANIA_07143 (putative ribosome associated DnaJ chaperone Zuotin): involved in, IEA
- ANIA_11227 (uncharacterized protein): involved in, IBA
- ANIA_04015 (Eukaryotic translation initiation factor eIF-5A): involved in, IEA
- ANIA_04616 (protein ssz1): involved in, IBA; IEA

Identifier: GO:0006452
Parent terms: is a translational elongation
